NLRP12
Homo sapiens, Harmonizome dataset Pathway Commons Protein-Protein Interactions

NLR family, pyrin domain containing 12. This gene encodes a member of the CATERPILLER family of cytoplasmic proteins. The encoded protein, which contains an N-terminal pyrin domain, a NACHT domain, a NACHT-associated domain, and a C-terminus leucine-rich repeat region, functions as an attenuating factor of inflammation by suppressing inflammatory responses in activated monocytes. Mutations in this gene cause familial cold autoinflammatory syndrome type 2. Alternative splicing results in multiple transcript variants. [provided by RefSeq, Mar 2013] (NCBI Entrez Gene Database, 91662)

Link: http://www.ncbi.nlm.nih.gov/gene/91662
Set type: interacting protein
Association: protein-protein associations from low-throughput or high-throughput protein-protein interaction data
Measurement: association by data aggregation

Genes (22):
HSF2, CDC37, NUDCD3, FKBPL, PXN, IRAK1, HSP90AA1, FAF1, MLF2, STIP1, TTC1, CACYBP, SGTA, STUB1, MLF1, PYDC2, HSPA8, HSPA4, PSMD2, AARSD1, PYCARD, FKBP5
